Organism: Mus musculus (genes given as human orthologs)
Source: Harmonizome dataset JASPAR Predicted Mouse Transcription Factor Targets 2025
Set type: transcription factor
Association: target gene-transcription factor associations predicted using known transcription factor binding site motifs
Measurement: association by computational motif search

Genes (2500):
SYCP3, PRAMEF7, VN1R5, SPIN2B, ZNF34, PRL, KLK1, CSTA, ALYREF, OR5P2, CYP3A5, DEFA6, KRTAP4-5, CLDN34, FBXW12, OR4C15, OR5B3, OR2AG2, OR8G5, SSX4B, OR8K3, MRGPRX1, SPOP, GBP6, MAGEA10,
HSD3B1, SLC22A9, ZNF429, LILRB5, OR4A16, CD300LF, LOC107987479, EIF1AY, CWC22, ORM2, LY6S, SIRPB1, FAM9B, TCL1B, IFNA7, POTEA, ZNF845, MSANTD5, ADAM20, KLRC1, TAS2R10, CES2, OAS1, CDC5L, OR7E24,
PCDHB5, PHF11, OR5H15, APOL3, NLRP4, OR5D3, KRTAP5-2, SMIM40, CES1, TAS2R14, SENP2, OR52N2, SLCO1A2, SERPINB3, DYNLT1, OR7G2, SPATA31F1, KRTAP4-1, OR7G1, KRTAP10-11, PPM1B, OR3A1, OR4X2, RBMY1D, SERPINB9,
H2AL3, TRIM43B, OR4B1, OR8H3, CYP4F2, TRIM5, ZNF724, PRSS27, CYP4F8, SERPINA3, TMT1A, CLEC4C, UGT1A6, LOC112694756, ZNF233, OR10AG1, CD200R1, H4C15, OR2H1, OR10D3, IL17F, AKR1B10, CD209, DNAH7, TSC22D4,
NANOS3, KCNH8, OR52R1, PDYN, KHDC1L, ZBTB32, OR2D2, IFIT1B, BPIFA1, H2BC13, SOAT2, PCDHA9, VN1R4, ACOT1, CCDC200, MMP1, TNNI3, OR10X1, STARD4, HAVCR1, PIKFYVE, OR14C36, CA1, SERPINB6, OR10A3,
KANSL3, SERPINB1, SCN11A, CELA3A, GSTM1, ZNF839, GPNMB, SLC60A2, DCUN1D1, FMC1-LUC7L2, RNF7, SLC34A1, TSPYL4, PPP1R2B, UBL4A, VDAC2, EIF4A3, ENPP4, LAS1L, TPSB2, GML, UBAP2, OR4K15, LRIF1, SLC38A1,
MYADM, HAO2, PRR23B, FAM240B, OR4C46, NHLRC3, TELO2, SLC17A8, CSNK2B, KIF23, IL10RA, GTPBP3, SULT2A1, ECI2, OR51Q1, MDM4, THOC2, RASGRP4, NANOS1, OR8B12, TNRC6C, FPR2, KRTAP4-3, CCL19, OR2AK2,
KISS1, M1AP, SLC8A1, OR5D18, SIPA1L1, ZNF780A, CSRP2, GZMB, COPS6, OR2T5, RBBP6, RDH16, KCNN1, ZFYVE19, PCDHA4, TMPRSS11D, MNDA, NKAPD1, RNASE3, OR7A17, CALML5, IFNL2, PTRH2, HSP90AA1, ZFPM1,
AGXT, STK39, CMC4, ERC2, ACKR1, TLR1, KNG1, NYAP2, ARHGEF16, RTRAF, PITRM1, DPEP2, TXNDC11, SULT6B1, SMIM3, LGMN, STK4, SFXN5, BGLAP, NAGK, PCK2, C4A, RSPH6A, AP3S2, C1QA,
ZNF713, RBKS, BABAM2, RAET1E, UGT1A7, TMEM200C, C5, POLG2, PRKCG, GAPDH, ERMARD, FICD, MYZAP, POLK, OR8D1, ATF4, AADACL4, SGO2, ATAD2, OR5AL1, SLC2A4, NUTF2, TNFRSF14, PKN1, OR14A2,
CCDC60, INPP5D, BMP10, COX7B2, SELENOK, FRK, USP51, CHCHD5, OR9I1, DCAF11, KIF20B, SPINT4, UQCC5, RNF123, MS4A6A, OR51B4, NSUN2, COQ8A, SELENOP, BAZ1A, FAM3D, HS1BP3, FAM107B, CXCR2, CHAMP1,
ST6GALNAC4, ZNF639, SLFN11, ZNF551, CIMAP1A, LHCGR, SNRPD2, DDI2, MITF, CPA4, TAS2R39, OR5K4, PGAP3, STYX, GSAP, GALT, OMD, CIMAP1D, CCDC38, SLC9C2, DEFB107A, CT45A10, OR4C45, ALDH7A1, BCL2A1,
DNAJC17, ZNF892, CALCA, TRPC7, HOXA11, P2RY14, SERPINB7, PRSS54, SLC6A20, ADGRL4, HAND1, PPP2R5A, TCHHL1, MYO1E, CLRN3, SH3D19, HBQ1, NKIRAS2, BCL11B, NPS, ZNF346, PSD3, DUSP28, TMEM69, DGAT2L6,
SLC39A14, COX5B, CALHM4, SLAMF1, GRXCR2, LRIT2, IDS, RTL1, OR6C70, TOR3A, SECTM1, SGCE, TEX29, ZGPAT, SAP18, RAB4A-AS1, NMUR2, NLRP6, ATL2, OR10G9, PRSS2, DSG1, TRIM26, PDCD2, PPT2,
TAS2R40, TCF20, FHIP2A, APH1B, KLHDC2, RAD54L, MIURF, ATP6V0E1, TRMU, KLRG1, TINAGL1, TNFRSF10D, S100A9, KLK4, CATSPERE, ADORA2A, TP53RK, GAL3ST3, PAQR6, CXXC1, POLR3H, COPS2, ATP5MGL, GPR34, RPS6,
NOTCH1, FAM120A, INCA1, HFE, IDH1, OR7D4, SENP5, GFPT2, SOX9, BAZ2A, CXCL3, PDE6H, UNC93A, COMMD8, MINDY4, MPEG1, GCM1, TRPM2, ESD, SLC27A4, ALX4, ALDH1A1, MFAP5, BTLA, MVP,
SERPINA1, GOLT1B, RECQL, TXN2, CLCA4, UCHL3, FANK1, SLC33A2, REG1A, CES3, SWT1, ALKBH6, TRMT1L, EIF1B, MCTS1, KAT6B, CSF3R, PSMA1, ERVFRD-1, PNPO, MAPK12, DMAP1, ADH1B, VASP, OR2Y1,
ATG10, GSDMC, CYP7B1, OR10V1, TAS1R3, DNAJC22, PEX10, RALGDS, DIP2A, OR10H2, ICOS, MEFV, MTUS1, ANG, TAS2R46, HRC, HCN1, MYO1H, PMEPA1, UBXN2B, TPO, RFXANK, OR5L1, LVRN, CACNB3,
ATF6, FAM161A, POMGNT2, ECT2L, OR51B6, OR52N4, ROS1, RARA, ABCB11, TCF7L2, RAMAC, MIPEP, KRTAP26-1, PLSCR1, MS4A18, ASCL3, ZBTB26, ZBTB6, NDUFB9, TATDN1, CNGB3, SPINK8, GKN2, RASSF6, UMPS,
SELPLG, RAP1GAP2, BLOC1S6, SHB, FIGLA, RLIG1, CTDSP2, FAXDC2, SOHLH1, E2F6, DSCAM, GLYAT, AHRR, GPA33, RHCE, TPD52L2, IFNE, CISH, KLK5, TMEM167A, ZNF395, ZFP36L1, PLGRKT, ATG4D, CD274,
RCBTB1, DNASE1L3, CNRIP1, ISOC2, BBS4, LY6L, TDRD1, MAP1LC3A, MTX1, GPR161, RNF39, RASSF3, MTBP, SYT13, HMX2, CWC27, RNF130, INTS6L, TMEM218, EDAR, ATP6V1G3, ATP6V1C1, PDE6A, CIPC, NDUFB6,
GNAI3, CPNE2, AGR3, TIPRL, RNF128, CKM, SYT15, ARHGAP24, KCNN2, ANXA8L1, ZFAND1, DMBX1, UBE2U, SEC14L2, ZKSCAN1, CPNE3, LAIR1, LAYN, H2AC4, COQ9, SEPTIN6, UGT1A3, BCAS3, ZNF382, LZTR1,
PGCKA1, DYNLT2, GBP4, RGS11, ZNF786, GLIPR1L1, QPCTL, NAT8, CYTL1, KCNRG, ATG4C, GBP5, SLC10A6, CNGA4, KCTD18, OR10A2, OR5M9, OR5AN1, FSHB, TAS2R13, TNFRSF12A, TMPRSS11A, GRAP2, MGAT4D, STRIT1,
NOL6, MORN2, MAPRE2, PHPT1, MASP1, FTSJ3, PSMC5, NAMPT, STX18, SAMSN1, CDADC1, MAST3, PRDX5, RPH3AL, GSTO2, RGS3, HACD4, SNX6, HIRIP3, OR52E6, DKC1, GLT6D1, CCL8, CCDC179, HCFC2,
REG4, BLTP3B, OR4F17, ZP2, FXYD4, CD1D, SDHB, TIGIT, FSIP2, TRIM40, DAW1, WBP2NL, GPR87, SSPN, FBP1, SERHL2, CTSZ, TMEM14A, GOLT1A, SPOCK2, SLC6A18, FANCL, CCDC112, PSCA, SPAG8,
PLA2G2C, PIGG, NPR2, CBR1, CLEC10A, SSTR2, FEM1C, FAM91A1, TMEM217B, ARPP19, OR5P3, ETF1, KLHL6, C1S, EFNB3, TMEM177, NAIF1, FA2H, FAM171A1, CYP2E1, GABARAPL1, SAMD4B, CARTPT, LSM5, PNKD,
ZBTB12, EBPL, AP2S1, VPS39, PDCD6, MAP4K5, SPINK9, SMIM10L1, HAO1, ITGB5, FAM25G, FABP12, LHFPL5, PAM16, CAPZA1, TXNRD3, CARS1, LASP1, F2R, CRTAM, SARDH, MSS51, PTCH2, KRTAP13-3, SEC24C,
PRR16, VSIG10, TEKT1, ACSM2B, SLC22A13, ZNF672, BMP15, CXCR5, BTG4, P2RY12, SPATA31G1, SLC19A1, KRT33A, VNN1, GPRC5C, TRIM45, MFAP1, POMT1, BOLA1, HIF3A, TCP10L, CDK10, FXYD1, RAG2, CYB561D1,
ANKRD33, SPINK7, TRIM38, ADAMDEC1, HBS1L, POLR1D, LNX2, CNOT3, SIAH1, SDE2, KIAA0232, RBP7, CDH5, TKTL2, PAPPA, APBB1IP, KCNJ8, SMOX, NTMT2, HEATR1, SLC22A1, IRGM, M6PR, F9, PCDHB2,
NCAPG, CD4, PGM1, DYNC2I2, PDE1A, AKAP13, PRKAA2, OLFML1, KLK6, SSH1, KIF18A, METTL15, TES, DYNC2I1, MPG, MRPL30, SAMD7, MRPL19, DES, ADRA1B, DAND5, AGBL3, ZXDC, FUCA1, OSTF1,
PRPF18, TPM3, RAB3A, CCR2, DNAAF6, VPS13A, NTRK3, DEFB105B, SCRN1, PIH1D2, ARHGAP15, CWC25, POMGNT1, RNF223, RBSN, NANOS2, SYCP2L, CEP72, IL36A, HNF4G, SLC25A21, KPNA4, RPAP1, OR9K2, DDR2,
PLA2G4A, RPL35, DPY19L4, TAGLN2, STYK1, SLX4IP, CRNKL1, CFAP61, MTERF2, FBXO4, TAS2R60, OR52A5, HSH2D, MEIG1, HAGH, TTF2, CEP85L, IFFO2, AKR1D1, ABCG8, NWD2, BEND2, ZDHHC7, MYRIP, TLN1,
MACC1, FBXW9, SVEP1, C1QTNF5, TSPAN15, CLEC12A, GTF3C6, ASTE1, NEK11, OR9H1, PSTPIP1, CST3, KRT1, STX16, CD55, C2CD4D, MTO1, SIKE1, DRC5, OLR1, NOC3L, ATP6V1B2, PPP1R3C, OR2W1, MTERF1,
TBCE, DCAF1, CYTIP, CSF1, TCP11L2, CABCOCO1, MX1, OSR2, MAT1A, EEF1G, PTGDR, THEMIS, VPS41, WDR20, OR5M11, BRAT1, TMEM128, SPMIP4, FOXI2, UTP14C, PKN2, IKZF3, IKBKG, FAM3A, PLIN4,
GGA1, OR5T3, LRRC41, EPOR, TMEM45A, SPMAP2, B3GNT5, KLRB1, TRIM22, PPM1F, ALKBH2, BLNK, PHACTR1, SIX1, SNX16, RAD51C, ZSCAN18, RHBDD2, ARID1A, CREB3L4, EIF3F, HMCES, KPNA2, VSTM4, NCKAP1L,
DSC3, ACRV1, DMTF1, ARHGAP1, NLRP9, CYP4F12, SYT3, RPTOR, DDX18, GATAD1, ALPK3, ZCCHC7, DHDDS, DCAF8, SUN5, PSMG1, SYCE1L, GPR55, KLHL34, CXCR6, NR4A3, MYO15A, PRSS51, PIP5KL1, GDPD2,
DHX32, GPR160, DNAH2, DCTN5, PALB2, DLL3, FMO4, FXYD3, OXCT1, KRT78, ICE2, BRCC3, LYG2, FBF1, DHRS13, HSD17B8, MLLT10, FTSJ1, STX12, SPATS1, SLC47A1, LIPH, SLC7A2, SLC4A5, DEFB123,
ATG12, DCK, GNG2, KLHL21, ENSA, UGT3A2, POLA1, RMDN2, OR52I1, XAF1, RAB7B, SENP8, CCDC33, PABPC4, NINJ2, CD300C, HOXC12, OGFR, OCM, ALDOC, OPTC, CCDC169-SOHLH2, CEACAM21, ACAD10, OR11H7,
STYXL1, MDH2, LMTK3, NBEAL1, GNG5B, TXNL1, WDR7, CHRM1, CLDN2, TMEM209, GANAB, GMEB2, CLEC2D, MUC20, SOAT1, PTPRH, FOLR2, NOL8, FCAMR, CCR1, CRYBB1, FBXO17, GDI2, CHD6, VPS36,
GALNT17, DENR, TIGAR, SNTB2, ESPNL, VWC2, CELF2, LYZL6, AOC1, PXDN, TNIP2, SPTBN2, CACNG6, FGF10, GORAB, OR4D10, UBA2, HOXA7, FSCN1, GHRL, MCAM, ASZ1, ZNF878, APEX1, RASSF10,
OSGEP, PTN, PER2, METTL24, LYRM2, SLC35H1, DNASE2, INHBC, CHCHD2, PDHA1, IBTK, GYPE, PNMA5, MYO5B, KLHL10, NT5C3B, NCOA3, EBF2, CCDC8, C4BPA, SLFN5, SAMD8, SCD, ABCB6, MROH2A,
ALDH8A1, CLDN20, SHQ1, CDO1, NOSTRIN, MCFD2, MRPS30, OR6C65, SLC17A4, INPP4A, ZFP42, MRPL16, PATE2, GABRA2, IGFBP2, MOGAT2, OGFOD2, L3MBTL1, POU5F2, MUC19, TUBG1, UQCRC2, RETREG3, AEN, SYNGAP1,
SEC61A1, FLOT1, SLC44A5, MYBPC1, XRN1, GRAMD1C, SPRYD3, EXOC3, KRTAP4-12, BNIP3, NAB2, RBM17, CCIN, AATF, UBE2F, ABHD8, RAB4B, ARL5B, ZNFX1, AMACR, COPB2, COLQ, LRP11, ZSWIM2, CDH15,
ZC3H10, PPP1R37, SIL1, VPS28, PCYOX1, MAML2, SPX, SYBU, FAIM, CEACAM18, RPL15, KNL1, KRTAP29-1, CRYBA2, TM4SF20, AGMO, GCGR, CHMP1B, EED, PROSER1, OR51F1, SLC25A25, MRM1, MTHFD1, ARHGEF38,
MTR, CCDC57, OR2I1, MEF2B, EPHX1, CXCL10, MRPL13, ZC3H7A, KLK11, SFTA2, CALR, CYTH1, NKIRAS1, CAV3, DISP1, DCAF4L2, TROAP, PARP16, SH3GL3, HRNR, SLC45A1, SDAD1, UBR3, NUDT13, ETV3L,
SERPINE3, GUCA1ANB-GUCA1A, CENPQ, ANGEL1, A1CF, NCSTN, ERBB3, KRTDAP, CTNND2, ZBTB8B, STEAP3, IL36B, LRTM3, GALNT12, SLC43A2, PCDHA8, NDUFAF6, SELENBP1, CILP2, GNAT2, GLCCI1, TLR7, ASH2L, HSD17B11, VPS13C,
RNF125, CXCR1, JAM2, ING4, ZC3HAV1, MYLK2, METAP1, ANO3, USP9Y, PRKAR1B, POLR1E, ITPRIPL1, DNAAF5, ECHDC1, SLC35A1, NFATC4, DEFB116, ADGRG4, PTPRE, MOSMO, LLGL2, SELENOW, BCL2L13, PALM3, CPT1C,
MAGEB18, EIF4EBP2, UQCC2, CILK1, ZNF18, CAMLG, KCNMA1, OR5A2, TPX2, ATP6V1E1, CENPH, MRPS34, DYNC2H1, CCDC141, PDE7B, EGR2, SLC15A3, KBTBD6, GPR139, MAJIN, NIPAL1, PITPNB, LY75-CD302, H2BC18, IL15,
SLC28A2, ZDBF2, KCNT1, GCFC2, FLVCR2, KMT5A, ADIPOR2, TMEM240, ERRFI1, RIPK4, DCST1, SPAG6, UBE2J1, TMEM242, KLF1, TAAR1, CHRNA2, CALML4, DHX36, BUB1B, SEPSECS, MARCHF8, VARS1, NAV2, GNB4,
FGF9, CCDC34, KDELR2, ABITRAM, RABGAP1, OR2V1, TAOK2, GUCY1B1, CENPV, CENPT, ETFB, FAM178B, RPIA, FZR1, GAB2, APOL6, HCLS1, KIF3C, ODF2L, GALNT18, GMFB, NAA80, CFAP276, CDRT4, PFKL,
PXMP2, DDX56, LMCD1, RCN1, ELF3, PIGO, ABHD12, RPS8, LY6E, ANKRD37, ABHD14A, ABHD14B, IHO1, EFCAB13, GTF2H1, HMGCS1, HPS5, FHIP1B, EIF3K, WRAP73, SVBP, PIERCE1, BACH2, MTG1, CUEDC1,
POLE4, COASY, PALM2AKAP2, MTFMT, RIN1, ZFP64, GPR39, B3GAT3, COLEC11, PCP2, SIVA1, SLC67A1, DDI1, IP6K1, CCSAP, RAB39B, CD48, DRD1, S100A5, MBD4, AWAT2, MINAR2, ZNF420, KYNU, FGL2,
SMIM44, PPP3R1, MED9, NUP54, TCEA2, BRD9, IGDCC4, SHH, TRIP13, FREY1, TMEM185B, ACBD3, DENND4C, MAD1L1, CLSTN3, GIMAP6, SLC25A5, SLC37A4, NHLH2, RGS1, DFFA, IGFL4, ZNF770, TP53BP1, PHB2,
RBM41, OR5D14, TRPM5, OR8D2, SELE, PLA2G4C, EXO1, SELENOM, SEMG2, OR5T2, RBM15, DIAPH3, OGFRL1, TADA1, OR8U1, ZNF830, CCT6B, TMEM41B, OR5W2, C3AR1, THNSL2, OR52L1, EFEMP1, SMC1A, PCARE,
ZBTB48, LINC02610, STAT4, SOSTDC1, SLC13A1, PLPPR3, SPEF2, SEC14L4, CUL4B, OLFML3, SLC9A7, TTC6, MRAP2, ENTREP1, NPSR1, CLRN1, CCDC97, LMNTD1, PCDHA11, RIMS4, MAMDC4, BPIFB4, MYH15, LNX1, TSR2,
RNASE9, STEAP4, GMPS, JARID2, POLR1A, PLPP1, CCDC181, AQP6, ALPK1, MPZL3, ARL14EP, CLVS1, FSD1, OR8B3, ARL6IP1, XCL1, GPC5, HNMT, FLG2, LFNG, TGIF2LY, ABCB5, LUM, FGL1, EFHB,
TMEM205, CCDC159, GSTP1, FOXI3, CSF2, TIPE1, EEF1B2, NDUFS1, STING1, SLC39A13, SH3RF1, FANCC, TMEM174, PTPN22, HBA2, ADGRG7, MCEMP1, PLAC1, RBM28, LZTS1, IBA57, UBOX5, C2CD2L, SLC37A2, TRMT6,
FASTKD5, RND2, DEFB118, WDTC1, ATP5PO, ZNF263, CEP44, FBXO8, USP32, NT5C1B-RDH14, ARMC1, STIMATE, PTPMT1, LMAN1L, RD3L, NXPE3, MFSD2A, LOC105378220, PMPCB, FAM234A, NR2F2, ABCC2, INO80E, GC, CDH10,
LRCOL1, BCAS1, RBM25, CDCA7L, SENP7, AGK, PRR18, PGLYRP1, ARB2A, FAM229B, IMMP2L, ZC3H3, BCAT1, RMND5B, VLDLR, GPANK1, SEMA4G, TRMT2A, RANBP1, GPC6, GLOD5, TIRAP, GARIN4, NDUFA3, PAPSS2,
ATF7IP, TEDDM1, DNAL1, PRKRA, HINT1, CDK7, SLC25A37, DFFB, CEP104, FTL, RTP4, MDFIC, RNPEPL1, ZNF77, TRARG1, ANKRD44, SPAM1, ZNF48, SEPTIN1, FHIP1A, SLC5A8, IL7R, UGT2A1, KPLCE, ZNF831,
RNASE4, TTC23, CNGB1, KIFC1, MOB3C, EVA1C, SLTM, DCTPP1, SGPP2, COPA, GEMIN5, CMSS1, OBP2B, LCN6, PRNP, PON2, SLFN14, DNAAF11, GABPB2, SUGT1, HAND2, SDC4, SUCLA2, KERA, ARMCX5,
GPRASP1, XCR1, ARHGAP6, RB1CC1, VPS8, TSPAN17, SMARCA1, USP3, EFCAB5, USP13, SCAMP3, OR8G3, EMB, DHRS3, VTA1, TATDN3, OSBPL2, ANKFY1, PTGR2, DMAC2, BTBD18, DDX17, CCN4, SPMIP3, HACD3,
STXBP3, DEGS2, MEDAG, OTUD7B, RGS18, B2M, ABCD4, EMC10, PLA2G6, RORA, POU3F4, BCR, SGTA, GANC, NRCAM, PHYHIPL, OR51V1, SPTLC3, SPINK1, MBL2, OR2L13, RSBN1L, BEND4, BLTP1, HACE1,
PLAC8, LRRFIP2, EMILIN2, PHOSPHO2, PSD2, CFAP210, CCDC61, MOXD1, ZC3H7B, FOXN2, EPHA7, MRPL10, LRRC46, INTS1, STX5, TBC1D22B, LIMA1, MAX, CCDC78, URB1, MINDY3, RAD51B, GFI1, IQGAP3, LATS2,
OR1I1, DDIAS, CNPY4, TAF6, GPR141, PKIG, PISD, JPT2, LOXHD1, IGF2, TIGD4, CCDC150, SGCG, SMIM9, NR1H3, SPAG17, ACP2, ZNF775, LRRC71, OR2F2, LCN8, DQX1, RUMY4, WDR89, METAP1D,
DPP9, ITGA8, MLC1, CA9, TNFAIP1, IFT20, PELI1, TEX22, OR5F1, FBXW11, SPATA4, STIL, DCT, SLC25A52, CHRNA10, RPS14, FASLG, TSPAN11, TOX4, MAEA, FBLIM1, RSU1, WDCP, TRIM55, WDR76,
MED7, POGZ, NMRK1, OR2A14, C8B, DUSP10, PDLIM7, LMO1, UBXN2A, KIF3B, ARHGAP29, RFC3, RASGRF2, METTL16, CMBL, TRAFD1, OR6C76, TMA16, GPX3, GEMIN8, ACOT11, CBX1, SPTBN5, LNPK, UTY,
CERS2, NAA40, SUPV3L1, MBLAC1, MC3R, ATP8A2, TCAP, ZHX2, SPNS1, ZSCAN26, ZBTB16, SLC11A2, SPTLC2, PJA1, HSDL1, DNAAF1, MYCBPAP, PFKFB2, FCER2, APLNR, SMIM29, ENTPD1, MEN1, AGPAT4, RBM38,
DTNA, GIMAP8, B9D2, CDPF1, CDH19, EIF3G, TSSK3, ANXA3, CCDC186, PDIA3, ARHGEF7, CATSPER2, PPP4R3B, PCDH20, TMEM81, SYCE3, MUC15, PTPN3, IREB2, SLC10A3, ZBTB20, CLCN3, AMN1, CLDN25, RNF212B,
DNAH14, PTGER2, TNNT3, NFILZ, SSU72, CD247, YWHAE, COMP, CMTM2, CYP4B1, SHCBP1, HOXC6, SLC9A1, PYROXD1, ATRN, DNAAF9, CYFIP1, PSMC3, CDCA8, SRSF4, HAPLN2, MAGIX, OR4C6, FKBP7, DRD4,
DRD5, EREG, TFIP11, MRGBP, AMPH, SLC2A8, BRWD3, SMG5, TMEM79, CNN2, CCDC17, VPS53, ARHGAP22, TLCD3A, YBX2, PLAA, DCSTAMP, TRIM31, FCF1, AREL1, GDI1, IFFO1, NRDE2, SSR3, RPP40,
GOLPH3L, KCNE2, ADRM1, ATF3, IL17RD, GJA8, DUSP7, DNM1L, SLC2A5, PLOD3, TMTC3, CALCR, CLSTN1, REXO1, CD52, RNASE12, OR4E1, MELK, CBX7, PCDHB4, CMAS, SLC18A2, ZFHX3, SLC6A12, ERMN,
SERPINE1, ROPN1, ZER1, CHCHD4, SIPA1L3, CPNE7, LAPTM4B, PPP1R3A, CACNG3, RUNDC3A, TMEM9, ZSWIM1, PXK, ABCB1, NOXO1, STK24, IMPG2, FNDC11, SCO1, ADPRM, RBMS3, ANKRD13A, PSMB3, CDK15, LAMC3,
XPNPEP1, NKX2-2, VBP1, CSGALNACT1, NOP58, RWDD4, GCM2, TSPYL5, SPHKAP, SMIM12, GNA14, SETSIP, YTHDC2, PLVAP, GNAI2, TUBA1B, CFAP126, THRA, ZC3H12B, TUBB, TMPRSS4, EIF3D, RGL2, SOWAHA, MUC5AC,
TPR, KRT77, CARMIL2, ZBTB42, RP9, OR4X1, BTBD16, GPR107, KCNE4, NEU4, IL27RA, MTPAP, KLHL7, TCEANC, CNBD2, UBE4A, POT1, BTBD10, ABCF3, GPATCH4, GJD4, EOGT, VPS33A, OR10AD1, PCDHGA8,
SLAMF9, MOB3B, PLPPR2, SLC6A11, OR8K1, WFDC13, KCNV2, OR56A3, EDIL3, BEX3, SOS1, CA12, TSSK4, CHORDC1, SLC19A3, LCLAT1, SF3B3, PIK3AP1, COG4, DNAI3, SYTL2, CHIA, GNAL, NKX6-1, LRRC17,
OR1J1, SCPPPQ1, HCRT, PLXDC1, FAM246A, ARL9, PSMD13, HNRNPC, CRYBG3, PSMB1, TBP, TEX47, FAM90A19, ZNF629, CORO2A, FDPS, NME7, CTR9, DLGAP1, PRPF8, LRIG2, BHMT2, TARM1, KLRD1, LRMDA,
ROPN1L, ZFP28, GDF15, NARS1, FCSK, ANKRD42-DT, RPL36, SND1, OR4D2, SLAIN2, LOXL4, SLC14A2, MDFIC2, DNAJC13, EXTL3, PSMC4, PRICKLE1, XKRX, LOXL3, FREM3, PDE10A, LAMTOR5, SLC25A44, PDHX, SNURF,
DCAF13, TIE1, AMTN, PPP1CA, ZNF169, CBX2, CDKN2D, ZNF24, MSL3B, LHX4, SVIP, NABP2, RNF41, CASP9, DPP4, SRD5A2, CRKL, THADA, RHOD, GIMAP7, KRT26, IFT22, SIMC1, MSTN, TTLL7,
ZNF251, CLEC4M, TRIM24, OR52M1, FAM180A, LRATD1, ALPP, ADGB, ZMAT3, ASIC2, PROB1, RPL10L, RFX1, DEFB125, OGFOD1, ARHGEF25, PIGM, RNF113A, H2AP, DNM2, MKNK2, ALLC, TRAF3IP3, PTPRU, GABRP,
PLEKHS1, MPZ, AIFM3, LINC02560, ERCC5, MTRF1L, ADA, SLC36A2, BUD13, MRPL41, NIT1, UBL7, PFDN2, SLC12A8, NUP58, ZNF496, CBLN2, GNL3L, PTPN9, ALKBH8, LRP12, SNRNP200, ERICH2, UFC1, SH3BP5L,
SIGMAR1, ZAP70, DEFB119, TXK, PTGER1, CCDC68, ATAD1, HMGN1, PALLD, CCDC28A, CCDC83, RBM4, PTPRK, COL6A3, CUL7, CXCL16, NDUFC1, TAMM41, G6PC1, SCN1A, ZNF561, CCDC117, DKK1, SPG7, MKKS,
POU2F1, ACTR1B, GLI1, TREX2, IFNGR1, TBC1D9B, MED18, ARHGAP9, ARPC5, SCN10A, SCAND3, GPSM1, DDTL, ABTB1, RBP3, DLC1, SGK3, MON1B, THEMIS2, APOM, PHYHD1, OR4C16, TNS4, SH3RF2, HSPH1,
ISCA1, NIBAN1, TNS1-AS1, PHAX, ZNF513, CCDC85A, G3BP2, RELL2, SLCO1B1, PKP1, BPNT1, SPATA9, TGDS, MSN, PCDHB7, GPR156, SCRN3, CMC1, PIP5K1A, TEX14, AGO4, CPLANE2, BLZF1, DNTT, PDZRN4,
CCDC73, PCDH17, RBMXL1, NPPA, STMND1, GFAP, HEATR9, PRKCQ, WBP2, ABCA3, SNF8, TRIOBP, ADAMTS20, RBM45, ZSCAN2, PDCL3, SHBG, ANKRD34C, PZP, SERPINB13, DPP10, BUB1B-PAK6, IGSF1, KIRREL3, SBK3,
SPMAP1, KRT20, DPAGT1, CEP250, SAMD12, ALX1, STK11, VMO1, SERPINA9, NRL, CARNS1, KCTD11, EIF3A, DIDO1, OR5K3, CXXC5, LDOC1, SRPK3, PLEKHA8, BAG1, NOC2L, ZRSR2, CCDC12, FAM186B, KRABD1,
HLA-DMB, ZBTB5, BAIAP2L2, CABP4, CD300E, DHRS2, TTC5, ADPRS, ANAPC1, CD5L, LUC7L, OR9A4, IFNG, PKD1L2, SEPTIN12, FOXB2, ORC5, NUP133, NAA60, CEP164, OR6S1, WDR43, PDPK1, MELTF, TESC,
EEF1D, TIGD5, TMEM39B, LRP10, WNK3, SPATA13, MTX2, SLCO2B1, CMTM6, TLX2, WIPF3, CIAO3, SENP1, CYP26B1, USF1, TAF1L, NUTM1, AIPL1, FPR1, CLEC4G, DISC1, TFCP2, DCST2, MRPL34, FAM107A,
MEI1, DUSP12, TNFRSF19, ERMAP, MEGF8, IL2RA, SCNN1G, ARHGAP11A, ODF2, ODF1, NSMF, RLBP1, DAPK3, APLP1, ARHGAP32, BTBD1, JAKMIP1, ANKRD6, ARHGEF2, TK2, EYA2, DDX20, OR6K2, RBM42, DNAAF3,
UBE2Z, TPD52L1, COIL, GBA2, ANKRD13C, FAN1, CFAP221, UAP1, GRIA1, CCNG1, KGD4, ABCA5, ATP6V1G2, MOCS2, GNS, FGF13, RTN4, SH2D1B, POLR3C, RNF115, EIF3J, USPL1, SIRT1, SLC18A1, PRPF4,
CDC26, GTPBP2, NHEJ1, ARF6, RAB33A, NUCKS1, SCP2D1, TMEM50B, TET1, MYO9A, OR12D3, SACK1G, RBM34, OR6N1, LRRC8C-DT, GFRAL, RPL18A, ALDH3B1, PHKG2, ZCCHC13, INSRR, KCNS3, PPFIA1, ANO8, SUOX,
RAB6B, ZNF287, SLC35A2, UQCRH, FOXQ1, MEIKIN, ALMS1, EVA1A, PKM, CCDC136, WFS1, STAC3, CD96, FUT7, CCDC62, CAPN5, NSMCE3, GALK2, DPH2, TBC1D15, KCNK1, PANK2, TIMM8A, ABCD3, MED31,
TPPP, DIAPH2, ADCY8, NLRC4, SULF1, PNLIPRP1, KCNJ13, TG, ABRACL, CYP2U1, NAPSA, TMEM239, CALHM3, WFDC2, TGM5, CTTN, TWIST2, PNKP, PIGH, EMID1, EPS8L1, RBM14-RBM4, DTX3, FBXO40, DEPTOR,
KATNIP, ZNF627, LRRK2, CLDN7, PGR, LETM2, MEOX1, OR5M1, SLC25A31, RELA, IL13RA1, PCDH8, VSIG4, FAAP20, ECRG4, MRGPRF, ANKRD40CL, HORMAD1, BEAN1, PROM2, SSMEM1, ERN2, VDAC3, ASTN2, ALDH3B2,
ARL5C, DMXL2, DHFR, MT3, PPP1R2C, PDSS1, SPATA6L, PTPRQ, ITFG2, KRTAP11-1, ADGRA2, NR2C2AP, MST1R, HTR3A, NIPAL3, PRKG1, VSIG10L, CAPN11, GGTLC1, STPG1, TTC12, TTC38, C1R, VWA5A, OR51M1,
SLC35F2, C1QC, GBP2, SGSH, GRM5, SLC26A11, BABAM1, PTGS2, LRR1, RANGRF, FBXO16, CXCR4, FOXK1, PACSIN3, SPCS2, HOOK3, OR51E1, ACTC1, LDLR, ELMOD3, GNPNAT1, GNPDA2, CCR8, RPL7L1, SH3BP4,
KLF8, SUPT20H, ELANE, HHIPL2, FMR1NB, OR5M3, NCOA6, NRP1, AADAT, ZNF319, WNT5A, C1QTNF1, KCNA5, EXO5, PPT1, ADAM12, MAPK1IP1L, PYGB, KIF1C, RERE, PPP2R2D, MYG1, TBXAS1, TMEM92, OR1N1,
NDUFAF1, DNAJC14, CYP1A2, LCT, CCDC89, CDH6, SYNDIG1, CEP290, MYCBP, LIPT1, SLC2A6, AREG, APOBEC4, PPP3CA, TRABD2B, LDLRAP1, PKDCC, NAAA, LRRC37A2, CDC20, FBXL12, LCN10, PERP, MROH2B, CCDC106,
KIF1B, ZNF865, RPS7, KCNN3, SYN2, TBC1D4, TRNAU1AP, CASQ1, TEDC2, SORCS2, KRT4, IRX4, SNRNP70, BRICD5, IDUA, MC1R, FASTK, RHBG, OR2A1, POLD1, RADX, HSD17B14, ACLY, MEX3C, GRID2IP,
AQP3, LARP1B, RNASE1, NDUFB7, FGFR1, CENPP, ARMC5, PPP6C, MZT2B, PLK5, MOAP1, OOSP1, MROH5, CEP43, LYSET, FAM120B, ARHGAP36, VWCE, SPMIP10, MTERF4, FGF17, PVALB, SAMD10, FABP2, STARD3NL

Gene list: Six4
SIX homeobox 4. This gene encodes a member of the homeobox family, subfamily SIX. The drosophila homolog is a nuclear homeoprotein required for eye development. Studies in mouse show that this gene product functions as a transcription factor, and may have a role in the differentiation or maturation of neuronal cells. [provided by RefSeq, May 2010] (NCBI Entrez Gene Database, 51804)
Link: https://ncbi.nlm.nih.gov/gene/20474
